GPI anchor biosynthetic process
Rattus norvegicus, Gene Ontology annotations

The chemical reactions and pathways resulting in the formation of a glycosylphosphatidylinositol (GPI) anchor that attaches some membrane proteins to the lipid bilayer of the cell membrane. The phosphatidylinositol group is linked via the C-6 hydroxyl residue of inositol to a carbohydrate chain which is itself linked to the protein via an ethanolamine phosphate group, its amino group forming an amide linkage with the C-terminal carboxyl of the protein. Some GPI anchors have variants on this canonical linkage.

Identifier: GO:0006506
Synonyms: glycosylphosphatidylinositol biosynthesis; glycosylphosphatidylinositol biosynthetic process; GPI anchor anabolism; GPI anchor biosynthesis; GPI anchor formation; GPI anchor synthesis
Parent terms: is a GPI anchor metabolic process; is a glycolipid biosynthetic process; is a glycerophospholipid biosynthetic process; part of GPI anchored protein biosynthesis
Aspect: biological process
Evidence codes: IBA biological aspect of ancestor; IDA direct assay; IEA electronic annotation; IMP mutant phenotype; ISO sequence orthology; ISS sequence or structural similarity; TAS traceable author statement

Genes annotated directly (22):
- Arv1 (ARV1 fatty acid homeostasis modulator): involved in, IBA
- Cwh43 (cell wall biogenesis 43 C-terminal homolog): involved in, IBA
- Dpm1 (dolichyl-phosphate mannosyltransferase subunit 1, catalytic): acts upstream of or within, ISO | involved in, IEA; ISO
- Dpm2 (dolichyl-phosphate mannosyltransferase subunit 2, regulatory): acts upstream of or within, IDA PMID:9724629 | involved in, TAS PMID:9724629; ISO
- Gpaa1 (glycosylphosphatidylinositol anchor attachment 1): involved in, TAS PMID:10702226
- Pgap2 (post-GPI attachment to proteins 2): involved in, IMP PMID:29374258; ISS; IBA; ISO
- Pgap4 (post-GPI attachment to proteins GalNAc transferase 4): involved in, IEA; ISS; IBA; ISO
- Piga (phosphatidylinositol glycan anchor biosynthesis, class A): acts upstream of or within, ISO | involved in, IEA
- Pigb (phosphatidylinositol glycan anchor biosynthesis, class B): involved in, IBA; IEA; ISO
- Pigc (phosphatidylinositol glycan anchor biosynthesis, class C): involved in, IEA; ISS; IBA; ISO
- Pigg (phosphatidylinositol glycan anchor biosynthesis, class G): acts upstream of or within, ISO | involved in, IEA; IBA
- Pigh (phosphatidylinositol glycan anchor biosynthesis, class H): involved in, IEA; IBA; ISO
- Pigl (phosphatidylinositol glycan anchor biosynthesis, class L): involved in, IDA PMID:10085243; IDA PMID:9188481; IEA; ISO
- Pigm (phosphatidylinositol glycan anchor biosynthesis, class M): involved in, IDA PMID:11226175; IDA PMID:15635094; IEA; IBA; 1 more
- Pigp (phosphatidylinositol glycan anchor biosynthesis, class P): acts upstream of or within, ISO | involved in, ISO
- Pigq (phosphatidylinositol glycan anchor biosynthesis, class Q): acts upstream of or within, ISO | involved in, IEA; IBA; ISO
- Pigs (phosphatidylinositol glycan anchor biosynthesis, class S): involved in, IEA
- Pigv (phosphatidylinositol glycan anchor biosynthesis, class V): involved in, IEA; IBA; ISO
- Pigw (phosphatidylinositol glycan anchor biosynthesis, class W): involved in, IDA PMID:14517336; IEA; IBA
- Pigx (phosphatidylinositol glycan anchor biosynthesis, class X): involved in, IDA PMID:15635094; IEA
- Pigz (phosphatidylinositol glycan anchor biosynthesis, class Z): involved in, ISO
- Slc30a5 (solute carrier family 30 member 5): acts upstream of positive effect, ISO

Genes annotated directly: involved in, IEA; ISO (6):
- Pign (phosphatidylinositol glycan anchor biosynthesis, class N)
- Mppe1 (metallophosphoesterase 1)
- Pigf (phosphatidylinositol glycan anchor biosynthesis, class F)
- Pgap3 (post-GPI attachment to proteins phospholipase 3)
- Pigo (phosphatidylinositol glycan anchor biosynthesis, class O)
- Pigu (phosphatidylinositol glycan anchor biosynthesis, class U)
